Risedronate sodium
Homo sapiens, DSigDB

Evidence: approved drug, PubChem bioassay activity

Targets (1):
- FDPS (farnesyl diphosphate synthase)
